Organism: Homo sapiens
Source: DSigDB
Evidence: approved drug, ChEMBL activity

Targets (7):
- ATXN2 (ataxin 2): Potency 35481.3 nM
- EHMT2 (euchromatic histone lysine methyltransferase 2): Potency 35481.3 nM
- GMNN (geminin DNA replication inhibitor): Potency 4109.5 nM
- IDH1 (isocitrate dehydrogenase (NADP(+)) 1): Potency 18356.4 nM
- KDM4A (lysine demethylase 4A): Potency 56234.1 nM
- NLRP3 (NLR family pyrin domain containing 3): IC50 2410.0 nM; IC50 29300.0 nM
- NPSR1 (neuropeptide S receptor 1): Potency 10000.0 nM

Compound: CLOMIPHENE CITRATE
